negative regulation of cGMP biosynthetic process (GO:0030827)
Caenorhabditis elegans, WormEnrichr library Coexpression Predicted GO Biological Process 2018

Set type: genes predicted for the term from their co-expression with genes already linked to it

Genes (200):
rimb-1, jph-1, nep-2, ckk-1, madd-4, lgc-58, ceh-24, cho-1, unc-73, gbb-1, gap-1, unc-49, F54C9.7, ist-1, twk-7, daf-37, unc-7, unc-43, mef-2, gar-1, mgl-3, unc-103, unc-104, dyn-1, qui-1,
syd-1, amt-3, K11H12.9, tag-180, mec-1, eat-4, K09E9.4, cmk-1, ckr-2, cha-1, klu-1, unc-58, kin-2, dkf-2, ccb-1, lgc-39, tbc-8, odr-10, eat-6, unc-18, unc-53, mec-4, lite-1, lin-14, zfh-2,
avr-14, pde-4, clip-1, grk-2, marc-5, pde-3, unc-17, unc-9, pck-1, odr-3, F21D12.3, lron-14, ubc-21, unc-64, tbc-16, tax-6, daf-5, unc-79, egl-36, gar-2, cpna-4, kin-1, gnrr-4, sulp-1, aat-5,
cal-4, gbb-2, trp-2, egl-21, twk-39, flp-18, klu-2, rab-3, dop-2, mgl-2, mca-3, egl-8, acy-2, cfi-1, unc-2, unc-25, twk-17, acr-5, gcy-15, tub-2, dop-6, unc-14, rga-6, ptp-3, cab-1,
hif-1, lgc-56, aex-3, saeg-1, unc-10, kvs-1, lgc-50, npr-3, lgc-46, ubc-17, nlp-14, F10E7.9, pde-6, ptl-1, cwp-5, daf-4, sta-1, nlg-1, pkc-1, dop-3, trp-1, ser-3, rbf-1, gpcp-1, hda-4,
kcc-2, gpa-2, ncr-1, ceh-14, unc-80, snt-4, glc-3, frm-3, unc-77, cccp-1, ace-2, kcnl-2, npr-18, dop-1, egl-3, ncx-4, snt-1, ida-1, gpa-3, gcy-28, olrn-1, flp-13, cpna-5, M03C11.1, glr-5,
ser-4, unc-16, dlk-1, dop-5, egl-10, egl-2, scd-2, unc-31, mod-1, nca-2, glr-3, slo-1, abts-3, tom-1, slo-2, unc-36, unc-13, lin-2, pdfr-1, tyra-3, trk-1, npr-28, unc-41, jnk-1, plc-1,
madf-9, flp-1, sbt-1, sng-1, egl-19, sol-1, gpa-7, dgk-1, tmc-1, cdka-1, snt-3, ceh-18, twnk-1, nkb-1, lgc-30, pde-1, gcy-7, tpa-1, flp-9, nhr-6, bug-1, flp-7, npr-16, egl-47, camt-1
